Relations of Homo sapiens RNASE11 in MSigDB transcription factor motif sets, through Pathway Commons

RNASE11 has its expression controlled by MEIS1; ZEB1.